Pituitary Diseases
Homo sapiens, Harmonizome dataset HuGE Navigator Gene-Phenotype Associations

Set type: phenotype
Association: gene-phenotype associations by automated GWAS curation
Measurement: genetic association by text-mining

Genes (9):
HESX1, GHRHR, GH1, LHX4, POU1F1, GLI2, OTX2, PROP1, SOX3
